GNMT
Homo sapiens, Harmonizome dataset Pathway Commons Protein-Protein Interactions

glycine N-methyltransferase. The protein encoded by this gene is an enzyme that catalyzes the conversion of S-adenosyl-L-methionine (along with glycine) to S-adenosyl-L-homocysteine and sarcosine. The encoded protein is found in the cytoplasm and acts as a homotetramer. Defects in this gene are a cause of GNMT deficiency (hypermethioninemia). [provided by RefSeq, Oct 2008] (NCBI Entrez Gene Database, 27232)

Link: http://www.ncbi.nlm.nih.gov/gene/27232
Set type: interacting protein
Association: protein-protein associations from low-throughput or high-throughput protein-protein interaction data
Measurement: association by data aggregation

Genes (14):
- PRKACA (protein kinase cAMP-activated catalytic subunit alpha)
- NUDT18 (nudix hydrolase 18)
- TINF2 (TERF1 interacting nuclear factor 2)
- RPSA (ribosomal protein SA)
- HDAC7 (histone deacetylase 7)
- POT1 (protection of telomeres 1)
- TERF1 (telomeric repeat binding factor 1)
- TERF2 (telomeric repeat binding factor 2)
- HNF4A (hepatocyte nuclear factor 4 alpha)
- ARR3 (arrestin 3)
- NIF3L1 (NGG1 interacting factor 3 like 1)
- PLEKHF2 (pleckstrin homology and FYVE domain containing 2)
- TERF2IP (TERF2 interacting protein)
- ARRB1 (arrestin beta 1)
